DBIRD complex
Bos taurus, Gene Ontology annotations

A protein complex that associates with mRNP particles and RNA polymerase II and is proposed to integrate transcript elongation with the regulation of alternative splicing. In humans it is composed of the proteins KIAA1967/DBC1 and ZNF326/ZIRD.

Identifier: GO:0044609
Parent terms: is a intracellular protein-containing complex
Aspect: cellular component
Evidence codes: IBA biological aspect of ancestor; ISS sequence or structural similarity

Genes annotated directly (1):
- ZNF326 (zinc finger protein 326): part of, ISS; IBA
